Gene set: TSPAN14
Species: Homo sapiens
Database: Harmonizome dataset Pathway Commons Protein-Protein Interactions
Description: tetraspanin 14.  (NCBI Entrez Gene Database, 81619)
Link: http://www.ncbi.nlm.nih.gov/gene/81619
Set type: interacting protein
Association: protein-protein associations from low-throughput or high-throughput protein-protein interaction data
Measurement: association by data aggregation

Genes (27):
- CD63 (CD63 molecule)
- IGSF8 (immunoglobulin superfamily member 8)
- HLA-A (major histocompatibility complex, class I, A)
- MME (membrane metalloendopeptidase)
- CD81 (CD81 molecule)
- PTGFRN (prostaglandin F2 receptor inhibitor)
- TSPAN9 (tetraspanin 9)
- ELAVL1 (ELAV like RNA binding protein 1)
- ATP13A2 (ATPase cation transporting 13A2)
- CD19 (CD19 molecule)
- HNF4A (hepatocyte nuclear factor 4 alpha)
- CD9 (CD9 molecule)
- PDIA6 (protein disulfide isomerase family A member 6)
- HLA-DRB1 (major histocompatibility complex, class II, DR beta 1)
- UBC (ubiquitin C)
- ADAM10 (ADAM metallopeptidase domain 10)
- ITGB1 (integrin subunit beta 1)
- SLC3A2 (solute carrier family 3 member 2)
- DAAM1 (dishevelled associated activator of morphogenesis 1)
- GALK1 (galactokinase 1)
- IGLL1 (immunoglobulin lambda like polypeptide 1)
- ITGA6 (integrin subunit alpha 6)
- ANXA6 (annexin A6)
- SLC44A1 (solute carrier family 44 member 1)
- NRF1 (nuclear respiratory factor 1)
- TFRC (transferrin receptor)
- MCAM (melanoma cell adhesion molecule)
